# TIM22 mitochondrial import inner membrane insertion complex

Organism: Macaca mulatta
Source: Gene Ontology annotations
Aspect: cellular component
Evidence codes: IBA biological aspect of ancestor; IEA electronic annotation

A multi-subunit complex embedded in the mitochondrial inner membrane that mediates the inner membrane insertion of multi-transmembrane spanning proteins that contain internal targeting elements. In yeast cells, TIM22 is a 300-kDa complex, consisting of four membrane integral subunits, Tim22, Tim54, Tim18 and Sdh3, and a peripheral chaperone complex consisting of the small TIM proteins, Tim9-Tim10-Tim12.

Genes annotated directly (5):
- TIMM29 (translocase of inner mitochondrial membrane 29): part of, IEA; IBA
- TIMM10B (translocase of inner mitochondrial membrane 10B): part of, IEA
- TIMM10 (translocase of inner mitochondrial membrane 10): part of, IBA; IEA
- AGK (acylglycerol kinase): part of, IBA; IEA
- TIMM22 (translocase of inner mitochondrial membrane 22): part of, IEA; IBA

Identifier: GO:0042721
Synonyms: mitochondrial inner membrane protein insertion complex; Tim22 complex
Parent terms: is a inner mitochondrial membrane protein complex
